Gene set: hsa-miR-4310
Species: Homo sapiens
Database: Harmonizome dataset TargetScan Predicted Nonconserved microRNA Targets
Link: http://www.targetscan.org/cgi-bin/targetscan/vert_70/targetscan.cgi?mirg=hsa-miR-4310
Set type: microRNA
Association: target gene-microRNA associations predicted using nonconserved miRNA seed sequences
Measurement: association by computational motif search

Genes (458):
MBD1, BTN3A1, WDR20, DNM3, MYADML2, HNRNPF, SMPDL3A, APOA2, ZNF571, ITGB1BP1, LMBRD1, NEXMIF, ZNF407, GOLGA4, KNG1, DCDC1, ADK, CCDC148, RRAGA, VWA8, BTN3A2, DCTN6, SLC35G3, CD1E, CYP2C8,
RINT1, AIG1, RHBDL2, ENPP3, MLH3, USP10, LOC554223, SNAPC1, BTLA, BCL2L11, ETAA1, GORAB, KCNJ11, IL23R, ANXA4, C19orf12, LEPROTL1, PF4V1, GPAM, SLC25A31, CEP43, MRC1, CPLX2, GATA3, F12,
PPM1E, SLC30A6, PHF6, ZNF140, DCDC2, CDC42, LRRC38, SDHD, UBE2V1, ZNF45, ZFAND2A, ABCA3, SLC16A9, HNRNPK, PJA1, KASH5, PEDS1-UBE2V1, POLE3, ZNF165, TTC13, CRYM, GJA1, RTKN2, KLF12, C2orf69,
HOXA9, KCTD16, PABIR2, MTMR6, CCR6, GLYCTK, GLI2, TMEM176B, PPIC, ITGAM, CDKL4, IQCJ, GLT8D1, FBXO10, SQLE, PTGS2, RAB33A, CSKMT, HIPK1, TRMT6, CENPL, DDAH2, CLMP, RNF19A, MATN2,
CRYBG1, KIFAP3, PWWP2A, GKN2, TPM3, FBXW7, NIPAL2, GPN1, ZNF19, PRKAB2, CTBS, EHHADH, DCUN1D2, DRAM2, ZNF273, ZFP91, TRPM8, SLC39A9, DCLK1, MOAP1, GIMAP4, GYPE, SLC4A10, DCAF4L2, PSMA2,
BZW2, KIR2DS3, ZNF805, GALNT13, YAP1, FGF13, ZFP62, KITLG, SLC19A2, LBR, ITGA1, MCMBP, PML, TET2, ATG12, NRG1, PPDPFL, SLC16A1, IFNA4, PLS1, RLN1, YAF2, VAV3, PRPH2, BLOC1S6,
KIR2DS5, ERCC8, TMEM254, BARHL2, VTI1B, GP2, COBLL1, ZNF599, ANGPTL7, XK, CDKN1A, INTS6L, PKHD1, KIAA1328, XCL1, CAMK2D, CHD6, CYP27C1, ENSA, CNTN3, SACK1A, KRT34, TMEM92, GTF3C3, DENND2C,
CTPS2, GPR26, KIR2DS1, CENPBD1P, PON1, IPO5, LRRC17, ABCB5, DPY19L2, USP27X, YOD1, SRD5A2, BORCS7, LRP2, IDI1, CIAPIN1, AP1S2, RFTN1, NCOA4, MTM1, ADCY7, PEPD, NEIL1, TMPRSS11BNL, EPDR1,
DNHD1, LRRC8B, KIR2DS2, FUT5, TRAPPC4, DCTN5, BST1, FNIP1, ABCF1, FBXL3, SRSF11, DEK, ZNF10, KIR2DS4, LMO2, NDUFAF4, FDX1, SPATA8, DNAJC6, FMNL2, PRKAG2, PATE2, SRGN, TYMS, UTS2B,
ZNF461, MRS2, MAPK9, CDK7, SON, RAB23, LTBP2, PER3, KATNBL1, CCDC39, RNF128, ZC3H12B, PHF20L1, SCN9A, MAGEF1, SETD5, LRRC47, ATL1, PDCD7, FRMD4B, HSF5, SKIC8, WNT5A, STEAP4, PTPN13,
VWC2, HNRNPA2B1, KIR3DS1, SLC24A1, TCAF2, MPP1, CTSO, MAGI3, TWNK, IFIT1B, SCHIP1, SYT11, CLCN4, EGLN1, CYP4X1, YRDC, F5, ZBTB2, MYOZ1, TYW3, TMEM156, CHRNA3, MKX, COQ7, CDKN2A,
SLC22A3, IQCJ-SCHIP1, SLC9A2, AMFR, ZNF197, PIP4P2, SEMA3C, LIX1, TMEM86A, INTU, SPATA31J1, SAV1, SBNO1, SHTN1, C8orf44, CHST13, CPT1A, HEMGN, BLTP3A, TBC1D30, SPO11, NEK2, MANBAL, HMGA2, ZNF493,
WNK4, CYYR1, ABRA, OVOL2, KLHL9, LEMD3, C5, MUC21, PABIR3, BDH2, TMCC1, ABI2, DLX1, CCDC66, TADA2B, SLC30A9, RNF150, KIF21A, SPRR2E, ZBTB21, C1QTNF7, QPCT, LY6D, ABCC12, GKAP1,
C1orf50, ADGRG6, GAS1, ITPR2, DVL1, FRMD7, AP1AR, SLC38A9, DEFB132, GNAT1, ZNF548, NMD3, SLC25A26, DPYD, TMC7, CAMTA1, CLCN3, DIMT1, SCML4, NDUFA5, NR2F6, SMIM3, LYPLA1, ZBED1, DPH6,
PCDHB9, PDCD11, DMRTA1, ANKMY2, GTPBP10, PRPH, ACTR8, EBLN2, MAMDC2, ATL2, BCL11B, SLC25A11, LRRN1, TTC9, PLA2G5, ADD2, GYG2, DYRK2, SLC10A4, SYS1, GPT2, TPRG1, C17orf78, ZNF474, PRSS12,
WNK3, METRNL, EPHA7, ZNF107, B3GALT4, CA2, GNL3L, ZNF649, TMEM245, TERF2IP, SNRPB2, DYNC1LI2, SOCS3, TRAF5, SET, TATDN3, CXCR4, NEK4, SAYSD1, TRIM26, IL1RAP, KANK4, KAZN, ZNF229, VMA21,
TLE5, B4GALT5, CPNE3, ATG5, PLEKHS1, PELI2, SSR1, WARS2, E2F8, CDKN1C, TAX1BP3, CYP7A1, RIBC1, LSM5, WNK1, HIF1A, DMXL1, TOMM70, DNAJB4, RRP1B, LRRC66, ABCC11, FAM227A, COBL, LRRTM4,
MOSPD2, INIP, WDR36, SLC16A14, EXOSC6, ARGLU1, ARMCX3, NAA15, CALCA, TMEM11, ARAP2, ADAM22, FASN, GIT2, SH2D4B, KDM5B, KLHL13, GINS2, SYN2, HDHD5, CCR2, NPY5R, CREB3, FAAH2, CDC73,
STOML3, GLRX5, RNF13, LY9, TRMT13, RWDD4, PSMC2, CASP10
